# vacuolar transport

Organism: Xenopus laevis
Source: Gene Ontology annotations
Aspect: biological process
Evidence codes: IEA electronic annotation

The directed movement of substances into, out of or within a vacuole.

Genes annotated directly: acts upstream of or within, IEA (23):
- chmp1a.L (charged multivesicular body protein 1A L homeolog)
- chmp1a.S (charged multivesicular body protein 1A S homeolog)
- chmp1b.S (charged multivesicular body protein 1B S homeolog)
- chmp2a.L (charged multivesicular body protein 2A L homeolog)
- chmp2a.S (charged multivesicular body protein 2A S homeolog)
- chmp2b.L (charged multivesicular body protein 2B L homeolog)
- chmp2b.S (charged multivesicular body protein 2B S homeolog)
- chmp3.S (charged multivesicular body protein 3 S homeolog)
- chmp4b.L (charged multivesicular body protein 4B L homeolog)
- chmp4b.S (charged multivesicular body protein 4B S homeolog)
- chmp4c.L (charged multivesicular body protein 4C L homeolog)
- chmp4c.S (charged multivesicular body protein 4C S homeolog)
- chmp5.L (charged multivesicular body protein 5 L homeolog)
- chmp5.S (charged multivesicular body protein 5 S homeolog)
- chmp6.L (charged multivesicular body protein 6 L homeolog)
- chmp6.S (charged multivesicular body protein 6 S homeolog)
- chmp7.L (charged multivesicular body protein 7 L homeolog)
- ndfip1.L (Nedd4 family interacting protein 1 L homeolog)
- ndfip1.S (Nedd4 family interacting protein 1 S homeolog)
- ndfip2.L (Nedd4 family interacting protein 2 L homeolog)
- ndfip2.S (Nedd4 family interacting protein 2 S homeolog)
- stam.L (signal transducing adaptor molecule L homeolog)
- stam.S (signal transducing adaptor molecule S homeolog)

Further genes annotated to more specific terms (21):
- aktip.L (AKT interacting protein L homeolog)
- aktip.S (AKT interacting protein S homeolog)
- ap3d1.L (adaptor related protein complex 3 subunit delta 1 L homeolog)
- ap3d1.S (adaptor related protein complex 3 subunit delta 1 S homeolog)
- ap3s1.S (adaptor related protein complex 3 subunit sigma 1 S homeolog)
- ap3s2.S (adaptor related protein complex 3 subunit sigma 2 S homeolog)
- hook2.L (hook microtubule-tethering protein 2 L homeolog)
- hook3.S (hook microtubule-tethering protein 3 S homeolog)
- igf2r.L (insulin like growth factor 2 receptor L homeolog)
- m6pr.L (mannose-6-phosphate receptor (cation dependent) L homeolog)
- m6pr.S (mannose-6-phosphate receptor (cation dependent) S homeolog)
- mon1a.L (MON1 homolog A, secretory trafficking associated L homeolog)
- mon1b.S (MON1 homolog B, secretory trafficking associated S homeolog)
- pik3r4.L (phosphoinositide-3-kinase regulatory subunit 4 L homeolog)
- pik3r4.S (phosphoinositide-3-kinase regulatory subunit 4 S homeolog)
- vcp.S (valosin containing protein S homeolog)
- vps41.S (VPS41, HOPS complex subunit S homeolog)
- vps53.L (VPS53 GARP complex subunit L homeolog)
- vps53.S (VPS53 GARP complex subunit S homeolog)
- vta1.L (vesicle (multivesicular body) trafficking 1 L homeolog)
- vta1.S (vesicle (multivesicular body) trafficking 1 S homeolog)

Identifier: GO:0007034
Parent terms: is a intracellular transport
Child terms with annotated genes: protein targeting to vacuole (5); Golgi to vacuole transport (2); lysosomal transport (12); late endosome to vacuole transport (5)
